Set: super-super-super retina
Species: Homo sapiens
Database: Enrichr library Enrichr Users Contributed Lists 2020
Set type: gene lists contributed by users
Resource: https://maayanlab.cloud/Enrichr

Genes (514):
NIPBL, MTF2, LMNB1, SLC24A1, SET, FOXJ2, CELF2, ICMT, SLC25A22, ARID4B, CDKN1C, SMG9, GOLGB1, SMARCA5, CITED2, CDR2, PHF20L1, UBALD2, PSD, YBX1, DERPC, PGRMC2, ARL2BP, CDAN1, MXI1,
ZDHHC7, LPCAT1, HNRNPAB, ZFP36L2, SAP30L, DLG4, FAM193B, IPO9, RHBDF2, MTA2, PCP4L1, RHO, KDM6A, BAG1, PABPC4, NDUFB4, CHCHD1, PRR14, NLK, SRSF2, PPP1R12C, RBM6, NTM, PMM1, CUL5,
TMEM150A, CDK11A, TUSC2, USP2, SFXN2, RAB6B, NR2F6, PHF1, MPHOSPH8, UBQLN2, PTTG1, DDHD1, PITHD1, ATP9A, AKAP7, RHOT2, TUBA1A, PLEKHF2, FHOD1, PPARA, LUC7L3, ING2, PDE6B, RPSA, MAFG,
ABHD17B, UBAC1, KDM1A, ZER1, DVL1P1, MEX3D, C1QBP, ADIPOR1, CHIC2, CHTF8, CSPG5, CAMTA2, GPR162, DRD4, PELI1, KIF21A, CPE, GNAT1, SUV39H2, GLRX5, TUB, PCLO, ARF5, AKAP1, OTX2,
RP1, CEBPZ, TMED2, YPEL3, EMC1, TNK2, AHCYL1, SDHAF1, RBBP6, CAMK2N1, VAPB, DUSP5, CDS1, MXRA7, SYNGR1, COX17, CRLS1, CNGA1, RPS8, R3HDM2, UBE2J2, PTOV1, PYGO2, GNAS, GUCA1B,
PGAP3, TRAFD1, PRPH2, HNRNPD, DAZAP1, PDC, BOD1L2, CAMSAP1, RPS2, MIF4GD, ENDOG, DNTTIP1, PPP3CA, PROSER2, SPG7, TMEM108, MAP1LC3A, LLGL2, TEF, TRIM2, WIPI2, KLHDC8B, CADM2, GIT1, ZC3H13,
EMC10, NDUFS2, ROCK2, TMEM240, TMF1, CMIP, SLC30A9, UBN1, PIM1, SH2B1, TMA7B, PPP6R1, BLOC1S4, NDRG3, TMEM160, PODXL2, PSMB3, TMEM145, UNK, RB1CC1, EXT1, TOB2, MED13L, NDUFS6, CRX,
SPPL3, HMGN2, LUC7L2, UPF3B, ORC5, YBX3, RNF157, DRAP1, PAQR4, HSDL1, SCRIB, TAF3, KCTD15, PPIG, APEH, HSP90AA4P, TUBA1B, CYTH2, FBRS, WDR89, RBM25, RNF150, PKIG, RNF10, HMGN1,
PREB, MTDH, LAMP1, SLC25A25, GAS5, RAB2A, GPSM2, PDAP1, PIGT, PIK3CA, DEK, ZC3H6, SRP19, ARL4A, MTFP1, CLSTN1, TAF10, SLTM, ANKRD11, PINK1, SMC4, ESRRB, HNRNPA0, MTCH1, E2F4,
PITPNC1, FAM184A, RBM17, UNC119, MARCKS, MMD, GADD45A, RPL11, VRK3, NPEPPS, KLHDC2, EID2, PTP4A2, INSM1, ARL6IP1, STARD7, MED16, C2CD2L, KIFC3, ABCA4, DCUN1D5, USF2, CCNL1, SMAP1, CRB2,
RSRC2, UBXN4, SCARB1, GJD2, CHMP4BP1, CACNG7, ACTN1, PTTG3P, C1QTNF4, SUDS3, ATF4, IRF2BP1, NENF, TRIM28, SARM1, COXFA4, RPL30, HRAS, SPATA1, ANKRD12, RHPN1, HSP90AA1, RTN1, SSX2IP, CHMP4B,
PHC2, TERF2, EIF5B, BTBD1, CIRBP, CXXC5, FLCN, SPRY2, CRTC3, SLC38A3, PCBP1, EIF2S2, VLDLR, AQP1, FBRSL1, CASP8AP2, PPP2CA, ANP32B, PEX5L, RPSA2, RGL2, MREG, PPP1R35, RNF187, DDIT4,
CCDC88A, KCNJ14, GUCD1, CCAR1, PNRC1, STRN3, GKAP1, CTNNB1, PTGES2, NRL, GNAZ, DYNC1I2, EID1, DAPK3, ABHD17A, SLC25A33, MADD, BRD7, ARPP19, SLC17A7, BRF1, LYAR, SCAND1, PHC1, GPS2,
RAB5A, COQ10A, MALAT1, RRBP1, CIRSR, RTF1, JUND, RALY, CDC34, SLCO4A1, DVL1, ZBTB7A, IP6K1, NISCH, SRSF1, CEP290, SNF8, ZNRF1, RNF11, MAP2K2, ZFP91, NDRG1, URI1, FZR1, NUDT3,
PDE6A, NAA15, SLC2A1, EIF3F, DDB1, RNF215, KTN1, PPP3CC, PSIP1, HMGB1, RTN2, AGPAT3, NXNL2, TNRC6A, TBCC, CNOT11, FANCE, GOLGA4, SNTA1, UBE2E3, PGP, SCAMP5, PTMS, CNGB1, RXRB,
TAOK3, RPL3, LSM14B, CAMK1D, MIIP, EBPL, ACADVL, KPNA2, AACS, NADK2, CDK11B, LMBR1L, SLC25A28, OFD1, POMGNT1, CDK5R2, DESI1, PRPF40A, MYO7A, TSPAN4, LSM4, BTBD2, LRRC58, TNRC6C, MRFAP1,
ANKRD54, CRY1, KLF9, TMA7, PTMA, KIF1B, NRTN, PPARGC1B, PCSK1N, BOD1, PIAS3, KCTD7, BTG1, SUSD3, ARL4D, PIGM, MCL1, MNS1, RPL13, MAPK1, CKAP4, RGS9BP, SETSIP, CCDC126, USP1,
HABP4, CC2D1B, SPPL2B, XIST, RPL23, TMEM259, RNF8, SH3GLB1, SSH1, TNFAIP3, NSMCE4A, CANT1, POLG2, PKD1, SMARCD2, CUL9, MRFAP1L1, VPS33B, IFT74, HSPA8, HNRNPU, SEMA3F, ATP1A1, WBP4, CUEDC1,
ROM1, PBX1, STK39, TTC19, EPS8L1, TSIX, MPP4, MAP3K4, SYS1, BRI3, JAG1, ARID4A, CNTLN, ITPK1, TBC1D24, CASZ1, CTCF, AMFR, GET4, RAX, PCBP2, DNAJC21, HTRA1, RPGRIP1, FBXL3,
CCNT1, MAB21L1, VAPA, PLCD3, ARGLU1, FOXP1, STK35, SLC31A2, AKIRIN2, MRPL9, NR2E3, WDR59, PTTG2, SSU72, TRIB1, OSBP2, POLR2M, PITPNM3, LACTB, RNF220, GRIK5, PLEKHA2, FRMPD1, XPA, RAB24,
RUFY1, WDTC1, FUS, YRDC, NDUFS5, ZC3H4, CD276, PLEKHG3, ROCK1, RALBP1, PPM1D, CD164, GRINA, YTHDC1
